ZFP1 (ZFP1 zinc finger protein)
Homo sapiens, ChEA3 tissue library, cervix

Content: genes co-expressed with the factor in samples of this tissue

Co-expressed genes (300):
CDK8, THNSL1, C1orf50, HSPA1L, GPR27, UGDH, HMGN2P3, AC006486.9, ISCA1, RP11-553P9.1, AC009237.8, GRAMD1C, KRTCAP3, KRT8P18, DSCAM, EEF1A1P5, RP11-756P10.3, CHMP4C, UBR7, RP11-805F19.4, NRL, ZNF418, LANCL2, SERTAD3, CRB3,
SHANK2, GRB14, TRIM37, FAM180A, CTC-429P9.4, NAP1L1P1, RNF8, LRRC43, TACO1, RP11-262D11.2, PPIAP13, HNRNPA1P43, TFF1, ATP12A, TEKT3, BDKRB1, RBMXP2, RP1-140J1.4, AC126365.1, HNRNPABP1, GLYATL2, RAC1P4, NRROS, KRT18P51, KRT8P24,
SPTSSB, MYH13, LGALS14, SNX18P14, CH17-125A10.1, ZIC4, ZFP2, OR7E21P, MYH4, KRTAP5-4, CLUL1, HAVCR1, MCHR2, CCDC60, TMEM86A, AC068044.1, RP11-417N10.5, ASB7, NOXO1, FAM197Y2, SLC39A5, TMEM106B, TUBA5P, RASL10A, SUCLG2P4,
UGT2A1, RGS11, GFRA1, DCC, SUN3, CTD-2349B8.1, RELN, THAP12, SNX18P12, KRT8P11, KNG1, NBEAP1, PNMA1, TTPAL, DMGDH, ZNF354A, GOLGA2P9, EXD1, PRORY, SLC35D2, DYNC2LI1, GPR4, AC138517.6, WFDC11, AC098614.2,
LAMB4, GDPD1, RPL12P42, RAMP3, CCDC144NL, ABCC13, PCP4, HDAC11, GDF5-AS1, LRRC20, CYCSP35, RP11-542C16.2, DBR1, AIRIM, NOTO, MTCO3P12, GFRAL, SKA2P1, INSL3, NSG1, FAM217B, RP11-457M11.6, RNF180, P2RX2, KPTN,
PLEKHB1, POLR2J4, PPP1R14BP2, PERM1, ATL1, SLC13A3, TTLL10, NPM1P27, GINM1, LRRTM4, LRRC37A5P, SUDS3, CRCP, CARNMT1, MOSPD3, ARMC10, MAP2K4, BHMT, TDRKH, LLNLF-173C4.1, IST1, TSPAN19, PPP2R3A, ISOC1, TARS3,
NEK2, CLCN3P1, PMCHL2, KIAA0408, HHLA2, CEP57L1, TMC1, TBX2, UBE2SP2, ALDH9A1, DBNDD1, ZNF461, SPA17, GNGT1, ZNF17, RPS11P6, COL28A1, GP2, EPHA10, SHH, PUDP, INTS8, MTX2, RNF223, HNRNPA1L3,
FSD1, SMIM22, SLC30A8, PHF13, RP4-673D20.3, ACTL6A, AC145141.1, AC004076.7, ZBTB42, HOXC5, PDE1B, C17orf67, ANKRD46, CNKSR1, RP11-153M7.3, NEURL3, SLC25A4, TLR7, GTF2E1, DMBX1, QNG1, NUDT16L1, AC027612.3, ILDR1, ZNF83,
PPP1CC, FTH1P2, ZNF432, ALDH5A1, PLPPR3, YES1, CDC5L, CTC-559E9.6, TMEM64, TMED2, RAB36, FREM2, NPAP1P2, SNHG32, DENND10, RCN2, RTL5, CELP, RIC8B, PRMT6, MSRA, MRS2, SVIP, RIMKLA, ZNF540,
CHRNA3, SNAP29, KCNMB2, AL354828.2, TSPAN5, TRIM61, ANP32B, SESN1, METAP2, RP11-302B13.1, ADCY1, SULT2B1, COL9A1, INTS2, CALM2P2, DNM1P46, MRO, SIX4, ZDHHC20, RP11-231P20.6, COG6, URI1, RP11-274B21.12, RAB4A, APPBP2,
LCN12, FRS2, CTD-3214H19.4, NRF1, CIART, C9orf40, GSDMC, SHFL, PPM1D, HERC2P5, ZNF440, OSBPL2, PANK1, NLGN4Y, WASL, C10orf67, IQCN, CENPA, AC000089.3, CTD-2331H12.8, HERC2P8, ZNF782, COG3, AC074019.2, RPSAP46,
DTWD2, BCAS1, RWDD4, BEST3, GNRHR2, KCNH6, LRRC3, ARL2, RP11-74M13.4, AC136289.1, SLC6A11, ZNF485, TBXA2R, CACNG4, TAB2, RABEPK, ZNF492, DPCD, ZNF443, FANCD2OS, CTB-50L17.14, TRIM23, GREB1, SNX29P2, RNF114
